# autosomal dominant distal hereditary motor neuronopathy 8

Organism: Homo sapiens
Source: Rat Genome Database disease ontology annotations
Evidence codes: EXP inferred from experiment; IAGP association of genotype and phenotype

An autosomal dominant distal hereditary motor neuronopathy that is characterized by congenital, non-progressive, predominantly distal, lower limb muscle weakness and atrophy with variable severity that has material basis in heterozygous mutation in the TRPV4 gene on 12q24.11.

Genes annotated directly (1):
- TRPV4 (transient receptor potential cation channel subfamily V member 4): EXP from CTD PMID:20037588; IAGP from ClinVar; IAGP from OMIM; 11 more

Identifier: DOID:0111215
Synonyms: autosomal dominant benign distal spinal muscular atrophy; autosomal dominant congenital benign spinal muscular atrophy; congenital benign spinal muscular atrophy with contractures; congenital nonprogressive distal spinal muscular atrophy; congenital nonprogressive spinal muscular atrophy; DHMN8
Parent terms: is a autosomal dominant distal hereditary motor neuronopathy
